GO term: cholinesterase activity
Species: Canis lupus familiaris
Database: Gene Ontology annotations
Description: Catalysis of the reaction: an acylcholine + H2O = choline + a carboxylic acid anion.
Identifier: GO:0004104
Parent terms: is a carboxylic ester hydrolase activity
Child terms with annotated genes: acetylcholinesterase activity (2)
Aspect: molecular function
Evidence codes: IEA electronic annotation; ISS sequence or structural similarity

Genes annotated directly (2):
- ACHE (acetylcholinesterase): enables, IEA
- BCHE (butyrylcholinesterase): enables, IEA; ISS
